Organism: Homo sapiens
Source: Harmonizome dataset GO Biological Process Annotations 2015
Set type: biological process

Genes (16):
ATP12A, ATP1A1, ATP1A2, ATP1A3, ATP1B1, ATP1B2, ATP1B3, CAMK2D, CYP11B2, KCNA5, KCNH2, KCNJ10, KCNJ2, KCNMA1, TFAP2B, UPK3A

Gene set: potassium ion homeostasis
Any process involved in the maintenance of an internal steady state of potassium ions within an organism or cell. (Gene Ontology, GO_0055075)
Link: http://amigo.geneontology.org/amigo/term/GO:0055075
